molecular adaptor activity
Candida albicans SC5314, Gene Ontology annotations

The binding activity of a molecule that brings together two or more molecules through a selective, non-covalent, often stoichiometric interaction, permitting those molecules to function in a coordinated way.

Identifier: GO:0060090
Synonyms: binding, bridging
Parent terms: is a molecular_function
Child terms with annotated genes: triplet codon-amino acid adaptor activity (156); protein-macromolecule adaptor activity (130); membrane-membrane adaptor activity (1)
Aspect: molecular function
Evidence codes: IBA biological aspect of ancestor

Genes annotated directly: enables, IBA (17):
- ARC35 (Arc35p)
- CAALFM_C207220WA (uncharacterized protein)
- CDC39 (CCR4-NOT core subunit)
- CAALFM_C700120WA (uncharacterized protein)
- SPR28 (Spr28p)
- CDC11 (septin)
- CDC3 (septin)
- CDC10 (septin)
- ATG11
- APC1 (anaphase promoting complex subunit 1)
- ATG17
- SGT2 (Sgt2p)
- SEP7 (septin)
- CDC12 (septin)
- ECM29 (Ecm29p)
- SPR3 (septin)
- REV1

Further genes annotated to more specific terms (286):
tF(GAA)4 CAALFM_CR07220CA TIM44 tL(UAA)2 tG(GCC)1 tP(UGG)6mt tF(GAA)5 CAALFM_CR01130WA tL(CAA)1 NBP2 PAN1 BLM3 CAALFM_C103400WA tV(AAC)5 VPS35 APM1 CDC4 tE(UUC)2 APL4 CAALFM_C210790CA CAALFM_C208380CA tA(AGC)4 tH(GUG)3 UFE1 SEC22
tV(AAC)1 tK(CUU)2 EPL1 SLA1 VPS11 CAALFM_C200490WA CAALFM_C112660WA CAALFM_C602680WA tM(CAU)4 tI(AAU)5 tS(AGA)2 tL(UAA)6mt tA(UGC)3mt tQ(UUG)4 tA(AGC)1 SYN8 PEP3 ARC15 tD(GUC)8mt tV(AAC)4 CTA3 GRR1 CAALFM_CR09230CA tR(UCU)2 tS(GCU)2
CAALFM_C100660CA CAALFM_C402400CA tA(UGC)2 CAALFM_C307110WA tV(CAC)1 CAALFM_C304540CA CST5 tP(UGG)5 tW(CCA)1 CAALFM_C604100WA tK(UUU)2 NUF2 tN(GUU)1 tP(UGG)3 tT(UGU)2 tP(AGG)1 tI(AAU)2 ORC4 tN(GUU)4 tS(UGA)1 CAALFM_C106320WA APM4 tM(CAU)2 tE(UUC)5 PEX3
CAALFM_C603520CA tC(GCA)1 tE(UUC)1 CAALFM_C113690CA tF(GAA)1 tQ(CUG)1 VPS41 CAALFM_C101130WA tL(CAA)5 tD(GUC)7 tL(AAG)2 tK(UUU)7mt DDC1 KIS2 RAD52 CAALFM_C405350WA MAM33 tH(GUG)5mt tL(CAA)2 tS(GCU)3mt CAALFM_C504150CA tT(AGU)4 tG(GCC)6 tC(GCA)2 SSO2
tV(AAC)2 CAALFM_C402670WA tM(CAU)5mt CAALFM_C401470WA CAALFM_C102510WA CAALFM_C200320WA tR(UCU)5 ECM21 ERG28 tT(AGU)3 CGA1 CAALFM_C100320WA tF(GAA)3 PIN3 tL(CAA)4 tG(CCC)1 EDC3 tF(GAA)2 tS(GCU)1 CAALFM_CR05310WA AMN1 tL(UAG)1mt RHO1 END3 tY(GUA)1
tS(UGA)4mt tL(UAA)1 tR(UCU)4 tG(UCC)2 tC(GCA)3mt CAALFM_CR01350CA KIS1 BDF1 CAALFM_CR02680WA SEC20 SEC34 tG(UCC)1 ATG18 tR(CCU)1 tR(CCG)1 CSM1 tH(GUG)1 tT(UGU)1 tI(GAU)1mt CAALFM_C600430CA tK(CUU)1 SLA2 tS(CGA)1 CAALFM_C402700WA CAALFM_C502450WA
CAALFM_C702670WA tL(CAA)3 tA(AGC)7 tT(UGU)3mt CAALFM_C404750WA tL(CAA)6 CAALFM_C603180CA CAALFM_C103330CA tS(AGA)4 SEC9 tQ(UUG)3 tW(CCA)2 STE4 FUS1 tF(GAA)6mt tQ(UUG)5 tR(ACG)2 CAALFM_C501300CA tI(AAU)4 CAALFM_C600560WA tN(GUU)2 tP(UGG)4 TUP1 tD(GUC)3 tM(CAU)3
ROD1 tQ(UUG)6mt tL(UAA)4 tI(UAU)1 tP(UGG)2 tQ(UUG)1 tK(UUU)6mt CAALFM_C112430WA CAALFM_C407080CA tI(AAU)3 tE(UUC)6 tS(AGA)3 RAD59 tG(GCC)4 CAALFM_C404280CA HHT2 tA(UGC)1 tM(CAU)6mt CAALFM_C701740CA tK(UUU)3 tR(ACG)1 SPO72 tK(UUU)4 tL(UAA)3 tN(GUU)3
VAM3 tY(GUA)2 tD(GUC)2 tL(UAA)5 tR(ACG)3mt VAC8 CAALFM_C503140CA tV(AAC)6 tV(UAC)2mt KOG1 tL(UAA)7mt tE(UUC)7 tP(UGG)1 tA(AGC)2 tT(UGU)4mt tR(UCU)1 tY(GUA)4 CAALFM_C702630WA tE(UUC)3 CAALFM_C402920WA RAD7 tE(CUC)1 tD(GUC)4 tT(AGU)1 tT(CGU)1
tD(GUC)6 YKT6 BZZ1 tS(UGA)2 CAALFM_C602020CA PEX14 RIM8 MZT1 tA(AGC)3 tR(UCU)6mt tI(AAU)1 tS(AGA)1 tY(GUA)5mt CAALFM_C111250WA tT(AGU)6 tY(GUA)3 CDC23 TLG2 tG(UCC)3mt tY(GUA)6mt CAALFM_C405620CA PWP1 HTA1 VPS8 CDC27
ELC1 tR(UCU)3 VTI1 PEP12 tS(CAG)1 tV(AAC)3 tA(AGC)5 tN(GUU)5mt CAALFM_C107590CA CAALFM_C110420CA tE(UUC)4 tS(UGA)3 tH(GUG)4mt tM(CAU)1 TBF1 PEX5 SPA2 BEM1 CAALFM_C602720CA tE(UUC)8mt CAALFM_C405340WA tL(AAG)1 tG(GCC)2 tK(UUU)1 CAALFM_C600240CA
tK(UUU)5 TEM1 tG(GCC)5 tD(GUC)5 PEX13 tG(GCC)3 tV(UAC)1 tW(UCA)1mt HHT21 HOF1 tE(UUC)9mt
